Organism: Rattus norvegicus
Source: Gene Ontology annotations
Aspect: molecular function
Evidence codes: EXP inferred from experiment; IDA direct assay; IEA electronic annotation; ISO sequence orthology; ISS sequence or structural similarity

Genes annotated directly (2):
- Kyat1 (kynurenine aminotransferase 1): enables, IDA PMID:1723851; EXP PMID:8502223; IEA; ISO
- Kyat3 (kynurenine aminotransferase 3): enables, IEA; ISS; ISO

GO term: cysteine-S-conjugate beta-lyase activity
Catalysis of the reaction: S-substituted L-cysteine + H2O = a thiol + NH4+ + pyruvate.
Identifier: GO:0047804
Synonyms: cysteine-S-conjugate b-lyase activity
Parent terms: is a carbon-sulfur lyase activity
